Transcription factor: ZNF830 (zinc finger protein 830)
Species: Homo sapiens
Database: ChEA3, GTEx co-expression library
Content: the 300 genes whose expression follows the factor's most closely across GTEx samples

Co-expressed genes (300):
GCC1 ABT1 CLP1 PGBD2 ZNF557 ZKSCAN4 NAIF1 MSL2 METTL18 UTP3 BLOC1S4 SNIP1 CSTF1 ASTE1 MED18 ZSWIM3 CHTF8 BCDIN3D SMG8 EXOSC3 DAXX ZNF490 TBCC ZNF845 ASB7
HPS6 ZBTB3 BUD13 EXO5 ZNF669 TTI2 CCDC174 QTRT2 GMEB1 ISY1 ZBTB6 ZNF526 SNRNP40 MTERF1 ZNF701 TP53RK ZNF101 KTI12 SETDB1 METTL13 EIF1AD METTL4 ZNF79 TTC9C ZNF264
CTR9 MED17 TOPORS ZNF408 ZBTB24 TOE1 WDR5B CWC22 TRIM21 HAUS8 MOCS3 TMEM60 SMCR8 NME6 DDX23 DHX8 BLOC1S3 TGS1 CRNKL1 ZC3H10 TIRAP VMA12 CRLF3 MAD2L1BP MYNN
WRAP53 C3orf38 C1orf174 RAMAC MTO1 ZNF317 SLC7A6OS SPTY2D1 POLR1H NUP50 GTF2H2C MFAP1 NOL8 DBR1 ZNF230 FADD ZNF263 NMI SNW1 SWSAP1 BAZ1A MRPL53 CCDC142 CEP135 INTS5
ZNF180 ZNF14 ZNF799 HNRNPF PHF5A TAF5 PGBD4 MOB1A ZNF202 ZNF813 C14orf119 FAAP24 GTF2B CCDC71 UTP6 CARD8-AS1 RAB35 COP1 WRAP73 GEMIN6 CEPT1 RAB8A MITD1 CSK SCYL3
TNPO3 ZSCAN16 NOL11 CENPBD1P ZBTB39 POLD3 PIK3CD ZNF619 ALKBH1 ZC3H18 USP10 ZNF780A ZSWIM1 MAGOH ZNF765 DCLRE1C PSMB8-AS1 IL10RB ZSCAN22 ZNF581 MED6 LINS1 ZSCAN25 DNAJC14 CTU1
TMCO6 DDIAS IRF2 TMPPE ZBTB2 ZNF764 FSAF1 VCPIP1 PALB2 CHAMP1 PTRH2 TOR1B CNR2 CCDC97 BAX DDX28 UMPS POC5 AIM2 GABPB1 LSM6 GTF2E1 ZNF597 FDXACB1 PTPN6
FBXO46 MIS18BP1 NRBF2 THAP1 NIP7 MED1 GEMIN7 BORA RNF113A SOWAHD COMMD5 TRMO TRIM22 ZNF564 PLEKHF2 BCL2L12 RESF1 TRIM25 PPM1D SLC30A6 RNF4 SAAL1 INTS8 RBM7 ZNF468
RBBP5 SYK APOBEC3F POLR3C TMEM185B MGAT2 KIN RPP38 VHL PPP4C FASTKD3 ANKRD49 DOK1 ARHGAP30 RFT1 RNF111 DUSP11 ZNF217 RBM22 TLR6 BRPF1 PPAN SASH3 ZCCHC7 YARS2
CYBC1 POLR1B HLA-DOB PANK2 NSUN5 WDR89 CAPZA1 ZNF623 SNX11 TNFAIP8 ZNF93 MOB3A TFIP11 CORO1A TOP3A TOPBP1 PHF23 GDAP2 ZBED4 ALG6 LCMT2 H2AC11 ABRACL RNASEL CD1D
M6PR PUS1 MSL3 RMI1 ZNF225 BRMS1 SERPINE3 ZCCHC9 POLH MED30 ZNF124 ZNF410 HMGN4 WAPL CNN2 ZNF398 UTP25 ZNF281 ZNF691 NSUN3 GPN2 REST VIRMA ARID3A WDCP
GNB1L NIPA2 ZNF155 PIGBOS1 HTRA2 ZNF222 ZBTB34 IRAK4 FCMR BTK SUPT20H GIMAP2 RNF2 SP140L SLFN12 INTS6-AS1 CDK12 TYW5 UTP23 TRIM34 SP110 INTS4 PGGT1B LMNB1 AFG2B
